erk1/erk2 mapk signaling pathway
Homo sapiens, Harmonizome dataset Biocarta Pathways

Link: http://cgap.nci.nih.gov/Pathways/BioCarta/h_erkPathway
Set type: pathway
Association: protein-pathway associations from curated pathways
Measurement: association by literature curation

Genes (22):
ELK1 GRB2 HRAS MAP2K1 MAP2K2 MAPK1 MAPK3 MKNK1 MKNK2 MYC NGF NGFR PPP2R5D PTPRR RAF1 RPS6KA1 RPS6KA5 SHC1 SOS1 SRC STAT3 TERT
